Disease: KRT1-related diffuse nonepidermolytic keratoderma
Species: Homo sapiens
Database: Orphanet rare diseases and associated genes
Description: A rare, genetic, isolated diffuse palmoplantar keratoderma characterized by diffuse, mild to thick, finely demarcated hyperkeratosis of palms and soles. Additional clinical findings include knuckle pad-like keratoses on fingers, hyperkeratosis of umbilicus and areolae, diffuse dry skin, hyperhidrosis, hangnails and frequent fungal infections. Histological examination of lesions reveals orthokeratotic hyperkeratosis, acanthosis, hypergranulosis, and mild lymphocyte infiltrations in the upper dermis with no evidence of epidermolysis.
Identifier: ORPHA:530838
Parent terms: is a Autosomal dominant isolated diffuse palmoplantar keratoderma

Associated genes (1):
- KRT1 (keratin 1): disease-causing germline mutation(s), PMID:29489036
